GO term: SUMO-ubiquitin ligase activity
Species: Homo sapiens
Database: Gene Ontology annotations
Description: Isoenergetic transfer of SUMO from one protein to an existing ubiquitin chain via the reaction X-ubiquitin + Y-ubiquitin = Y-ubiquitin-ubiquitin + X, where both the X-ubiquitin and Y-ubiquitin-ubiquitin linkages are thioester bonds between the C-terminal glycine of ubiquitin and a sulfhydryl side group of a cysteine residue.
Identifier: GO:0140082
Parent terms: is a SUMO ligase activity
Aspect: molecular function
Evidence codes: IDA direct assay

Genes annotated directly (1):
- TRIM60 (tripartite motif containing 60): enables, IDA (part of negative regulation of non-canonical NF-kappaB signal transduction; occurs in cytoplasm; has input TAB2; directly negatively regulates molecular adaptor activity) PMID:33184450
